Organism: Bos taurus
Source: Gene Ontology annotations
Aspect: biological process
Evidence codes: IEA electronic annotation

Genes annotated directly (1):
- MYLIP (myosin regulatory light chain interacting protein): involved in, IEA

Further genes annotated to more specific terms (1):
- APOE (apolipoprotein E)

GO term: regulation of low-density lipoprotein particle receptor catabolic process
Any process that modulates the frequency, rate or extent of the chemical reactions and pathways resulting in the breakdown of low-density lipoprotein particle receptors.
Identifier: GO:0032803
Synonyms: regulation of LDLr catabolic process; regulation of LDLr catabolism; regulation of low-density lipoprotein receptor breakdown; regulation of low-density lipoprotein receptor catabolic process; regulation of low-density lipoprotein receptor catabolism; regulation of low-density lipoprotein receptor degradation
Parent terms: is a regulation of protein catabolic process; is a regulation of receptor catabolic process
Regulates: regulates low-density lipoprotein particle receptor catabolic process
Child terms with annotated genes: positive regulation of low-density lipoprotein particle receptor catabolic process (1)
